# Ptw-pp1 complex flw variant (PTW-FLW)

Organism: Drosophila melanogaster
Source: FlyBase gene groups

Members (4):
- CG12104 (uncharacterized protein)
- flw (flapwing)
- PNUTS (Phosphatase 1 nuclear targeting subunit)
- Wdr82 (WD repeat domain 82)

Identifier: FBgg0002145
Parent terms: subgroup of Ptw-pp1 phosphatase complexes (PTWP)
